GO term: beta-galactoside alpha-2,6-sialyltransferase activity
Species: Bos taurus
Database: Gene Ontology annotations
Description: Catalysis of the reaction: CMP-N-acetylneuraminate + beta-D-galactoside = N-acetyl-alpha-neuraminyl-(2->6)-beta-D-galactosyl derivative + CMP + H+.
Identifier: GO:0003835
Synonyms: beta-galactosamide alpha-2,6-sialyltransferase activity; beta-galactoside alpha-(2,6)-sialyltransferase
Parent terms: is a sialyltransferase activity
Aspect: molecular function
Evidence codes: IBA biological aspect of ancestor; IEA electronic annotation

Genes annotated directly (2):
- ST6GAL1 (ST6 beta-galactoside alpha-2,6-sialyltransferase 1): enables, IEA
- ST6GAL2 (ST6 beta-galactoside alpha-2,6-sialyltransferase 2): enables, IEA; IBA
